LINC00339 (Homo sapiens): relations recorded in curated interaction databases

LINC00339 interacts with YTHDC1 (BioGRID) [PMID 34048709].